Gene list: MP_ABNORMAL_VERTEBRAE_NUMBER
Species: Mus musculus
Database: MSigDB 2026.2.Mm, Mammalian Phenotype Ontology
Description: altered number of the bony segments of the spinal column
Exact source: MP:0004643

Members (84):
Lasp1, Phf20, Pex3, Akap9, Mta1, Hoxd11, Trmt10a, Cir1, Ppp5c, Kat6a, Polr1e, Slx4, Gt(ROSA)26Sor, St18, Wls, Kat14, Brd7, Hoxa11, Prmt3, Usp42, Lfng, Zmynd8, Tacc3, Sfn, Fst,
Rps7, Spns2, Chtop, Axin1, Pik3cb, Hes7, Hotair, Nacc1, Dscc1, Efna1, Noto, Stx8, Wnt7a, Wbp11, Acan, Prmt2, Dact1, Arl4d, Fgf3, Sgo1, Dll3, Fgfr1, Hoxa10, Brdt, Rpl38,
Zc3hc1, Rpl24, Bmp7, Wnt5a, Wnt3a, Pcsk5, Mllt3, Sf3b4, Ezh2, Krt90, Cpap, Kat2a, Chd7, Psip1, Nrarp, Myoz1, Atpaf2, Kmt5b, Gdf11, Gsk3a, Asxl1, Vrtn, Ndc1, Npr3, Dll1,
Acvr2b, Twsg1, T, Cert1, Sp8, Dusp4, Zic3, Zbtb16, Jarid2
